Organism: Mus musculus
Source: miEAA, miRWalk GO mature

microRNAs (5):
mmu-miR-124-3p, mmu-miR-15a-5p, mmu-miR-17-5p, mmu-miR-26a-5p, mmu-miR-340-5p

microRNA set: GO0004143 diacylglycerol kinase activity
